Relations of Homo sapiens HSPA5 in curated interaction databases, through Pathway Commons (part 2 of 3)

HSPA5 interacts with H6PD (BioGRID) [PMID 33961781]; HADHA (IntAct/BioGRID/HPRD) [PMID 18332868, 28892042, 36042349]; HADHB (BioGRID) [PMID 31536960]; HAPLN3 (IntAct/BioGRID) [PMID 28514442, 33961781]; HAT1 (BioGRID) [PMID 35831314]; HAUS2 (BioGRID) [PMID 23443559]; HAX1 (BioGRID) [PMID 20171186]; HCFC1 (BioGRID) [PMID 35831314]; HCK (IntAct/BioGRID) [PMID 31980649]; HDAC1 (BioGRID) [PMID 35831314]; HDAC2 (BioGRID) [PMID 30737378, 35831314]; HDAC4 (BioGRID) [PMID 27684187]; HDAC5 (BioGRID) [PMID 21081666]; HDAC6 (BioGRID) [PMID 20371724, 23703321, 35676659]; HELLS (IntAct/BioGRID) [PMID 26496610]; HEXIM1 (BioGRID) [PMID 29845934]; HEY1 (BioGRID) [PMID 27129302]; HFE (IntAct) [PMID 20618438]; HHIPL1 (BioGRID) [PMID 33961781]; HLA-B (BioGRID) [PMID 24155957, 33961781]; HLA-C (BioGRID/HPRD) [PMID 7957306, 33961781]; HLA-DRB3 (BioGRID) [PMID 33961781]; HLA-DRB5 (IntAct/BioGRID) [PMID 28514442]; HMGB1 (IntAct/BioGRID) [PMID 29721183]; HNF1B (BioGRID) [PMID 27684187].
HSPA5 interacts with HNF4A (BIND) [PMID 14988562]; HNRNPA1 (IntAct/BioGRID) [PMID 24189400, 25324306]; HNRNPA1L2 (IntAct/BioGRID) [PMID 24189400]; HNRNPA2B1 (IntAct/BioGRID) [PMID 24189400]; HNRNPA3 (IntAct/BioGRID) [PMID 22939629, 24189400]; HNRNPAB (IntAct/BioGRID) [PMID 24189400]; HNRNPD (IntAct/BioGRID) [PMID 24189400, 35831314]; HNRNPDL (IntAct/BioGRID) [PMID 24189400]; HNRNPF (BioGRID) [PMID 22939629, 35831314]; HNRNPH1 (BioGRID) [PMID 24189400, 26760575, 35831314, 36042349]; HNRNPH2 (IntAct/BioGRID) [PMID 24189400]; HNRNPH3 (IntAct/BioGRID) [PMID 24189400, 30021884]; HNRNPK (BioGRID) [PMID 36042349]; HNRNPL (BioGRID) [PMID 22939629]; HNRNPR (BioGRID) [PMID 26344197, 35831314]; HNRNPU (BioGRID/HPRD) [PMID 12840015, 24189400, 26344197, 35831314]; HNRNPUL1 (BioGRID) [PMID 22939629]; HNRNPUL2 (BioGRID) [PMID 22939629]; HPSE2 (BioGRID) [PMID 33961781]; HS3ST2 (IntAct/BioGRID) [PMID 28514442]; HSF1 (BioGRID) [PMID 36339263]; HSP90AA1 (BioGRID/HPRD) [PMID 16212417, 19875381, 35831314]; HSP90AB1 (BioGRID) [PMID 22939629, 35831314]; HSP90B1 (IntAct/BioGRID/HPRD) [PMID 9006956, 22939629, 26344197, 26496610, 30021884, 33957083 and 1 more]; HSPA1A (IntAct/DIP/BioGRID/HPRD) [PMID 16212417, 17184779, 20543829, 22863883, 22939629, 26496610 and 2 more].
HSPA5 interacts with HSPA1B (DIP/BioGRID/HPRD) [PMID 16212417, 17184779, 20543829, 22863883, 22939629, 26496610 and 2 more]; HSPA1L (BioGRID/HPRD) [PMID 18332868, 22863883, 22939629, 35831314]; HSPA4 (BioGRID) [PMID 22939629, 35271311, 35831314]; HSPA4L (IntAct/BioGRID) [PMID 26496610, 33957083, 35271311, 36042349]; HSPA6 (BioGRID) [PMID 22939629, 35831314, 36042349]; HSPA7 (BioGRID) [PMID 22863883, 22939629, 26496610, 32687490, 35831314]; HSPA8 (IntAct/BioGRID/HPRD) [PMID 18332868, 22939629, 25864199, 26344197, 26496610, 27684187 and 2 more]; HSPA9 (IntAct/BioGRID/HPRD) [PMID 16212417, 17184779, 28892042, 31536960, 35831314, 36042349]; HSPB1 (IntAct/BioGRID/HPRD) [PMID 17184779, 25277244, 35831314, 36042349]; HSPBP1 (IntAct/BioGRID/HPRD) [PMID 19659607, 24473200]; HSPD1 (IntAct/BioGRID/HPRD) [PMID 16212417, 17174955, 18064632, 22939629, 28892042, 36042349]; HSPH1 (IntAct/BioGRID) [PMID 26496610, 33957083, 35271311, 35831314, 36042349]; HTR3A (HPRD) [PMID 12359150]; HUWE1 (BioGRID) [PMID 25147182]; HYAL1 (BioGRID) [PMID 33961781]; HYOU1 (IntAct/BioGRID/HPRD) [PMID 9006956, 26496610, 30021884, 33957083, 33961781, 36042349]; ICAM1 (BioGRID) [PMID 31536960]; ICAM4 (BioGRID) [PMID 33961781]; ID2 (IntAct/BioGRID) [PMID 21988832, 26735018]; IDI1 (BioGRID) [PMID 36042349]; IDS (BioGRID) [PMID 26186194, 33961781]; IFI16 (BioGRID) [PMID 31665637]; IFI6 (BioGRID) [PMID 30224801]; IFT88 (IntAct) [PMID 27173435]; IGF1R (BioGRID) [PMID 27684187].
HSPA5 interacts with IGF2BP1 (DIP) [PMID 20543829]; IGFALS (BioGRID) [PMID 33961781]; IGH (BioGRID) [PMID 33961781]; IGHM (BioGRID/HPRD) [PMID 3122216, 33961781]; IGKV4-1 (BioGRID) [PMID 36042349]; IGLL5 (BioGRID) [PMID 33961781]; IKBIP (BioGRID) [PMID 33957083]; IKBKB (IntAct) [PMID 14743216]; IKBKG (IntAct) [PMID 14743216]; IKZF1 (BioGRID) [PMID 35583604]; IKZF3 (BioGRID) [PMID 35583604]; IL12RB1 (IntAct/BioGRID) [PMID 26186194, 28514442, 33961781]; IL17B (BioGRID) [PMID 33961781]; IL25 (BioGRID) [PMID 33961781]; IL5RA (BioGRID) [PMID 33961781]; ILDR2 (BioGRID) [PMID 33863978]; ILF2 (BioGRID) [PMID 22939629]; ILF3 (BioGRID) [PMID 22939629, 35831314]; IMPDH2 (BioGRID) [PMID 35831314]; ING3 (IntAct/BioGRID) [PMID 26496610]; INHA (IntAct/BioGRID) [PMID 26186194, 28514442, 33961781]; INHBE (IntAct/BioGRID) [PMID 28514442, 33961781]; INPPL1 (BioGRID) [PMID 19380743]; INS (BioGRID) [PMID 32457219, 33961781]; INSIG2 (BioGRID) [PMID 19815544, 32322062].
HSPA5 interacts with INSL3 (BioGRID) [PMID 33961781]; INSL5 (BioGRID) [PMID 33961781]; INSL6 (IntAct/BioGRID) [PMID 28514442, 33961781]; INSR (IntAct/BioGRID) [PMID 35384245]; IPO5 (BioGRID) [PMID 35831314, 36042349]; IPO7 (BioGRID) [PMID 36042349]; IPO9 (BioGRID) [PMID 36042349]; IQCB1 (IntAct/BioGRID) [PMID 21565611]; IQCC (IntAct/BioGRID) [PMID 30021884]; IQGAP1 (BioGRID) [PMID 22939629, 35831314]; ISLR (BioGRID) [PMID 26186194]; IST1 (BioGRID) [PMID 22939629]; ITFG1 (BioGRID) [PMID 25437307]; ITGA9 (IntAct/BioGRID) [PMID 28514442, 33961781]; ITGAD (BioGRID) [PMID 33961781]; ITGB1 (BioGRID) [PMID 33957083]; ITLN1 (IntAct/BioGRID) [PMID 26186194, 28514442, 33961781]; ITLN2 (BioGRID) [PMID 33961781]; ITM2C (BioGRID) [PMID 33961781]; ITPRID2 (BioGRID) [PMID 36042349]; IVNS1ABP (BioGRID) [PMID 36042349]; JUN (IntAct) [PMID 25609649]; JUP (BioGRID) [PMID 27684187]; KARS1 (BioGRID) [PMID 35831314]; KAT6A (BioGRID) [PMID 36180891].
HSPA5 interacts with KCND3 (BioGRID) [PMID 17725712]; KCTD15 (BioGRID) [PMID 29665387]; KCTD5 (BioGRID) [PMID 36042349]; KCTD9 (BioGRID) [PMID 36055981]; KDM5A (BioGRID) [PMID 33961781]; KIAA1549 (BioGRID) [PMID 17979178, 27034005, 27684187, 31980649]; KIAA2013 (IntAct/BioGRID) [PMID 28514442]; KIF11 (BioGRID) [PMID 36042349]; KIF21B (BioGRID) [PMID 36042349]; KIF22 (BioGRID) [PMID 36042349]; KIF23 (BioGRID) [PMID 35831314]; KIF5B (BioGRID) [PMID 35831314]; KIR2DS5 (BioGRID) [PMID 36042349]; KIRREL2 (BioGRID) [PMID 33961781]; KISS1 (BioGRID) [PMID 33961781]; KLC1 (BioGRID) [PMID 35831314]; KLHDC4 (IntAct/BioGRID) [PMID 30021884]; KLK1 (BioGRID) [PMID 33961781]; KLK3 (BioGRID) [PMID 26186194]; KLK5 (BioGRID) [PMID 33961781]; KNSTRN (IntAct/BioGRID) [PMID 26496610]; KPNB1 (BioGRID) [PMID 22939629, 36042349]; KRAS (BioGRID) [PMID 36042349]; KRT1 (HPRD) [PMID 16212417]; KRT14 (IntAct/BioGRID) [PMID 21988832].
HSPA5 interacts with KRT17 (BioGRID) [PMID 29859926]; KRT18 (BioGRID/HPRD) [PMID 9409741, 16212417, 36042349]; KRT8 (BioGRID/HPRD) [PMID 9409741, 16212417]; KRT9 (HPRD) [PMID 16212417]; L1TD1 (IntAct) [PMID 25702638]; LAMA1 (IntAct/BioGRID) [PMID 26496610]; LAMB1 (BioGRID) [PMID 33957083]; LAMB2 (BioGRID) [PMID 33961781]; LAMC1 (BioGRID) [PMID 33957083]; LAMP1 (IntAct/BioGRID) [PMID 29568061]; LAMTOR5 (BioGRID) [PMID 22939629]; LARGE2 (BioGRID) [PMID 33961781]; LARP7 (BioGRID) [PMID 29845934]; LCK (IntAct/BioGRID) [PMID 31980649]; LCN12 (BioGRID) [PMID 33961781]; LCN6 (BioGRID) [PMID 33961781]; LCT (BioGRID/HPRD) [PMID 11751874]; LDHAL6B (BioGRID) [PMID 26186194]; LDLR (BioGRID/HPRD) [PMID 10906332, 16257961]; LEP (BioGRID) [PMID 33961781]; LGALS1 (BioGRID) [PMID 22939629]; LGALS3BP (BioGRID) [PMID 23443559]; LGALS9 (BioGRID) [PMID 31995728]; LGR4 (BioGRID) [PMID 33961781]; LIG3 (IntAct/BioGRID) [PMID 30021884].
HSPA5 interacts with LILRA5 (BioGRID) [PMID 33961781]; LIMA1 (BioGRID) [PMID 36042349]; LINC01554 (BioGRID) [PMID 30809309]; LMAN1 (BioGRID) [PMID 33957083]; LMNA (HPRD) [PMID 16212417]; LMO7 (BioGRID) [PMID 36042349]; LOX (BioGRID) [PMID 33961781]; LOXL2 (BioGRID) [PMID 31409639]; LOXL3 (IntAct/BioGRID) [PMID 28514442, 33961781]; LPP (BioGRID) [PMID 22939629]; LRP1 (IntAct/BioGRID) [PMID 28514442, 33961781]; LRP1B (IntAct/BioGRID) [PMID 30021884]; LRPAP1 (BioGRID) [PMID 33957083]; LRPPRC (IntAct/BioGRID) [PMID 28892042, 35831314, 36042349]; LRRC32 (IntAct/BioGRID) [PMID 28514442, 33961781]; LRRC59 (BioGRID) [PMID 34079125, 36042349]; LRRK2 (IntAct/BioGRID) [PMID 31046837]; LSM4 (BioGRID) [PMID 36042349]; LSMEM2 (BioGRID) [PMID 33961781]; LTA (BioGRID) [PMID 33961781]; LTBP2 (BioGRID) [PMID 33961781]; LUC7L2 (BioGRID) [PMID 35831314]; LUZP1 (BioGRID) [PMID 36042349]; LY6G6D (BioGRID) [PMID 33961781]; LY6H (BioGRID) [PMID 33961781].
HSPA5 interacts with LY86 (BioGRID) [PMID 33961781]; LYPD1 (IntAct/BioGRID) [PMID 28514442, 33961781]; LYPD4 (BioGRID) [PMID 33961781]; LYZL2 (IntAct/BioGRID) [PMID 28514442]; MACROD2 (IntAct/BioGRID) [PMID 30021884]; MAGED2 (BioGRID) [PMID 23443559]; MAGT1 (BioGRID) [PMID 33957083, 33961781]; MALSU1 (IntAct) [PMID 28892042]; MAMDC4 (BioGRID) [PMID 33961781]; MANF (IntAct/BioGRID) [PMID 30021884]; MAOA (IntAct) [PMID 17174955]; MAP1B (BioGRID) [PMID 36042349]; MAP1LC3A (IntAct/BioGRID) [PMID 20562859, 22963397]; MAP1LC3B (IntAct) [PMID 20562859]; MAP2K2 (IntAct/BioGRID) [PMID 31980649]; MAP2K3 (IntAct/BioGRID) [PMID 31980649]; MAP3K1 (IntAct) [PMID 14743216]; MAP3K14 (IntAct) [PMID 14743216]; MAP3K3 (IntAct) [PMID 14743216]; MAP3K7 (IntAct/BioGRID) [PMID 14743216, 36042349]; MAP3K8 (IntAct) [PMID 14743216]; MAP4 (IntAct/BioGRID) [PMID 26344197, 26496610, 35271311, 35831314]; MAPK13 (IntAct) [PMID 19135240]; MAPK3 (IntAct/BioGRID) [PMID 31980649]; MAPK7 (BioGRID) [PMID 23428871].
HSPA5 interacts with MAPRE1 (IntAct/BioGRID) [PMID 27173435, 35271311]; MAPT (IntAct/BioGRID) [PMID 22460328, 26269332, 32812023, 35063084]; MARCHF4 (BioGRID) [PMID 32614325]; MARS1 (BioGRID) [PMID 35831314]; MAST1 (IntAct/BioGRID) [PMID 30021884]; MAST3 (BioGRID) [PMID 36736316]; MATK (BioGRID) [PMID 19299420]; MATN3 (IntAct) [PMID 23956175]; MATN4 (BioGRID) [PMID 33961781]; MATR3 (BioGRID/HPRD) [PMID 12840015, 35831314]; MBTPS1 (BioGRID) [PMID 33961781]; MCAT (IntAct) [PMID 28892042]; MCFD2 (BioGRID) [PMID 33961781]; MCM2 (BioGRID) [PMID 25963833]; MCM5 (HPRD) [PMID 16212417]; MCM8 (IntAct/BioGRID) [PMID 30021884]; MCPH1 (BioGRID) [PMID 36042349]; MELTF (BioGRID) [PMID 33961781]; MEPCE (BioGRID) [PMID 17643375, 29845934]; MET (IntAct/BioGRID) [PMID 35384245]; METTL14 (IntAct/BioGRID) [PMID 29507755]; METTL18 (BioGRID) [PMID 23349634]; METTL21A (BioGRID) [PMID 23349634]; METTL21C (BioGRID) [PMID 23349634]; METTL22 (BioGRID) [PMID 23349634].
HSPA5 interacts with METTL23 (BioGRID) [PMID 23349634]; METTL3 (IntAct/BioGRID) [PMID 29507755]; MEX3C (BioGRID) [PMID 26471122]; MFAP5 (BioGRID) [PMID 33961781]; MFN2 (BioGRID) [PMID 36042349]; MGAT5 (BioGRID) [PMID 33961781]; MIA3 (BioGRID) [PMID 33957083]; MIEF1 (IntAct) [PMID 28892042]; MIPOL1 (IntAct/BioGRID) [PMID 30021884]; MMP28 (BioGRID) [PMID 33961781]; MOGS (BioGRID) [PMID 33957083]; MOV10 (DIP/BioGRID) [PMID 20543829, 22658674]; MPO (IntAct) [PMID 17174955]; MPPE1 (IntAct/BioGRID) [PMID 28514442]; MPRIP (BioGRID) [PMID 36042349]; MRC1 (IntAct/BioGRID) [PMID 30021884]; MRM3 (IntAct) [PMID 28892042]; MSH2 (BioGRID) [PMID 35831314]; MSN (BioGRID) [PMID 22863883]; MST1 (BioGRID) [PMID 33961781]; MT-CO2 (BioGRID) [PMID 36042349]; MTCH2 (BioGRID) [PMID 27684187]; MTCL1 (BioGRID) [PMID 36042349]; MTERF3 (IntAct) [PMID 28892042]; MTERF4 (IntAct) [PMID 28892042].
HSPA5 interacts with MTG2 (IntAct) [PMID 28892042]; MTNR1A (IntAct/BioGRID/HPRD) [PMID 17215244, 26514267]; MTNR1B (IntAct/BioGRID/HPRD) [PMID 17215244, 26514267]; MYC (BioGRID) [PMID 29467282, 35013218, 36424410]; MYCBP (BioGRID) [PMID 36042349]; MYCN (BioGRID) [PMID 35013218]; MYDGF (BioGRID) [PMID 33961781]; MYH10 (IntAct/BioGRID) [PMID 22939629, 30021884, 36042349]; MYH9 (BioGRID) [PMID 22939629, 35831314, 36042349]; MYL1 (BioGRID) [PMID 36042349]; MYL12A (BioGRID) [PMID 36042349]; MYL6 (BioGRID) [PMID 36042349]; MYL6B (BioGRID) [PMID 36042349]; MYO1B (BioGRID) [PMID 36042349]; MYO1C (BioGRID) [PMID 36042349]; MYO6 (BioGRID) [PMID 36042349]; MYOF (BioGRID) [PMID 36042349]; MYORG (IntAct/BioGRID) [PMID 28514442, 33961781]; N6AMT1 (IntAct/BioGRID) [PMID 26496610]; NAAA (BioGRID) [PMID 33961781]; NAPA (IntAct/BioGRID) [PMID 28877994, 35831314]; NAPG (IntAct) [PMID 28877994]; NAPSA (IntAct/BioGRID) [PMID 26186194, 28514442, 33961781]; NAXD (BioGRID) [PMID 33961781]; NAXE (BioGRID) [PMID 33961781].
HSPA5 interacts with NBDY (IntAct) [PMID 27918561]; NCBP1 (IntAct/BioGRID) [PMID 32960270, 35831314]; NCBP2 (IntAct) [PMID 32960270]; NCEH1 (BioGRID) [PMID 33961781]; NCK1 (BioGRID) [PMID 15908432]; NCKAP1 (BioGRID) [PMID 35271311]; NCKIPSD (BioGRID) [PMID 35831314]; NCL (BioGRID) [PMID 35831314, 36042349]; NCOA1 (BioGRID) [PMID 16051665]; NCOR2 (IntAct/BioGRID) [PMID 26496610]; NDN (IntAct/BioGRID) [PMID 32529326]; NDRG1 (IntAct/BioGRID/HPRD) [PMID 17220478]; NDST2 (BioGRID) [PMID 33961781]; NDUFAB1 (IntAct) [PMID 28892042]; NEDD4L (BioGRID) [PMID 35802146]; NEDD8 (IntAct/BioGRID) [PMID 21145461]; NEK2 (BioGRID) [PMID 29863498]; NENF (BioGRID) [PMID 33957083]; NF2 (HPRD) [PMID 18332868]; NFATC1 (BioGRID) [PMID 27637333]; NFATC2 (BioGRID) [PMID 27637333]; NFKB1 (IntAct) [PMID 25609649]; NFKB2 (IntAct) [PMID 14743216]; NFKBIA (IntAct) [PMID 14743216]; NFKBIB (IntAct) [PMID 14743216].
HSPA5 interacts with NFKBIE (IntAct) [PMID 14743216]; NFX1 (BioGRID) [PMID 31059266]; NGB (BioGRID) [PMID 31405213]; NIPSNAP2 (HPRD) [PMID 16212417]; NMB (BioGRID) [PMID 33961781]; NME1 (IntAct/BioGRID) [PMID 31980649]; NME2 (BioGRID) [PMID 31980649]; NOA1 (IntAct) [PMID 28892042]; NOMO1 (BioGRID) [PMID 33957083]; NOP56 (BioGRID) [PMID 34079125]; NOS2 (BioGRID) [PMID 23438482]; NOTCH2 (BioGRID) [PMID 33961781]; NPB (IntAct/BioGRID) [PMID 28514442, 33961781]; NPM1 (BioGRID) [PMID 23402259, 35831314, 36042349]; NPTX1 (BioGRID) [PMID 33961781]; NPTXR (BioGRID) [PMID 33961781]; NR2C2 (BioGRID) [PMID 30463901]; NR3C1 (BioGRID) [PMID 35124280]; NR4A1 (BioGRID) [PMID 33087562]; NRIP1 (IntAct) [PMID 35914814]; NRROS (IntAct/BioGRID) [PMID 28514442, 33961781]; NSG2 (IntAct/BioGRID) [PMID 28514442, 33961781]; NSUN4 (IntAct) [PMID 28892042]; NTF3 (BioGRID) [PMID 33961781]; NTRK1 (BioGRID) [PMID 25921289].
HSPA5 interacts with NTRK3 (IntAct/BioGRID) [PMID 35384245]; NUAK1 (BioGRID) [PMID 36736316]; NUCB1 (IntAct/BioGRID) [PMID 24189400]; NUCB2 (BioGRID) [PMID 33957083]; NUDCD2 (BioGRID) [PMID 32665550]; NUP210 (BioGRID) [PMID 33957083]; NUP62 (IntAct/BioGRID) [PMID 26496610]; NUP93 (BioGRID) [PMID 35831314]; NXF1 (BioGRID) [PMID 22658674]; NYX (BioGRID) [PMID 26186194]; OBSCN (BioGRID) [PMID 36042349]; OBSL1 (BioGRID) [PMID 24711643]; OCIAD1 (BioGRID) [PMID 31536960]; OGDH (IntAct) [PMID 28892042]; OGT (BioGRID) [PMID 32994395, 35831314]; OLFM4 (BioGRID) [PMID 33961781]; OLFML2B (BioGRID) [PMID 33961781]; OS9 (BioGRID) [PMID 18264092, 18502753, 23097496]; OSGEP (BioGRID) [PMID 26344197]; OTOA (BioGRID) [PMID 33961781]; OTUB1 (IntAct/BioGRID) [PMID 26752685]; OTUD3 (BioGRID) [PMID 31266968]; OTUD4 (BioGRID) [PMID 36042349]; P2RX2 (BioGRID) [PMID 33961781]; P3H1 (BioGRID) [PMID 33957083].
HSPA5 interacts with P3H3 (BioGRID) [PMID 33961781]; P4HA1 (BioGRID) [PMID 33957083]; P4HA3 (IntAct/BioGRID) [PMID 28514442, 33961781]; P4HB (BioGRID) [PMID 22939629, 31536960, 33957083]; PA2G4 (IntAct/BioGRID) [PMID 30021884]; PABPC1 (BioGRID) [PMID 35831314]; PABPC4 (BioGRID) [PMID 36042349]; PACSIN3 (BioGRID) [PMID 26344197]; PAEP (BioGRID) [PMID 33961781]; PAFAH1B2 (IntAct) [PMID 26496610]; PAGE4 (BioGRID) [PMID 32698014]; PAK2 (BioGRID) [PMID 15908432]; PALLD (IntAct/BioGRID) [PMID 26496610]; PALM2AKAP2 (BioGRID) [PMID 36042349]; PAM16 (BioGRID) [PMID 31536960]; PAN2 (BioGRID) [PMID 23398456]; PARD3 (IntAct/BioGRID) [PMID 30021884]; PARK7 (BioGRID) [PMID 29976090]; PARP1 (BioGRID) [PMID 35831314]; PATE1 (BioGRID) [PMID 33961781]; PAWR (IntAct/BioGRID/HPRD) [PMID 19632185]; PBK (BioGRID) [PMID 35831314]; PCBP1 (BioGRID) [PMID 35102251, 36042349]; PCDH7 (BioGRID) [PMID 36762613]; PCDHA10 (IntAct/BioGRID) [PMID 28514442, 33961781].
HSPA5 interacts with PCDHA7 (BioGRID) [PMID 33961781]; PCDHA8 (BioGRID) [PMID 33961781]; PCDHB3 (BioGRID) [PMID 33961781]; PCDHGC4 (BioGRID) [PMID 33961781]; PCGF2 (DIP) [PMID 20543829]; PCGF6 (DIP) [PMID 20543829]; PCM1 (BioGRID) [PMID 35384245]; PCSK7 (HPRD) [PMID 10964928]; PDE3A (IntAct/BioGRID) [PMID 26496610]; PDHA1 (IntAct) [PMID 28892042]; PDHB (IntAct/BioGRID) [PMID 28892042, 31536960]; PDIA3 (BioGRID) [PMID 22939629, 33957083]; PDIA4 (BioGRID/HPRD) [PMID 9006956, 33957083, 34079125]; PDIA6 (IntAct/BioGRID) [PMID 22939629, 24189400, 30021884, 33957083]; PDK1 (IntAct) [PMID 28892042]; PDK2 (IntAct) [PMID 28892042]; PDK3 (IntAct) [PMID 28892042]; PDPK1 (IntAct/BioGRID) [PMID 31980649]; PFKL (BioGRID/HPRD) [PMID 12840015, 35831314]; PGR (IntAct) [PMID 33846359]; PHB1 (BioGRID) [PMID 27025967, 31536960, 36042349]; PHB2 (BioGRID) [PMID 31536960, 36042349]; PHC2 (DIP) [PMID 20543829]; PHGDH (IntAct/BioGRID) [PMID 28877994, 36042349]; PHIP (IntAct/BioGRID) [PMID 30021884].
HSPA5 interacts with PHKA2 (BioGRID) [PMID 36042349]; PI15 (BioGRID) [PMID 33961781]; PIAS1 (BioGRID) [PMID 34537242]; PICALM (BioGRID) [PMID 35271311]; PIGK (BioGRID) [PMID 33961781]; PIGZ (BioGRID) [PMID 33961781]; PIH1D1 (BioGRID) [PMID 28515276]; PIK3C3 (BioGRID) [PMID 23569248]; PINK1 (BioGRID) [PMID 31300519]; PIPOX (HPRD) [PMID 16212417]; PKHD1 (BioGRID) [PMID 30021884]; PKHD1L1 (DIP) [PMID 20543829]; PLA2G12A (BioGRID) [PMID 33961781]; PLAC9 (BioGRID) [PMID 33961781]; PLCG1 (BioGRID) [PMID 35831314]; PLCL1 (IntAct/BioGRID) [PMID 30021884]; PLD4 (BioGRID) [PMID 35007762]; PLD6 (BioGRID) [PMID 33961781, 35007762]; PLEC (BioGRID) [PMID 36042349]; PLEKHA4 (BioGRID) [PMID 31091453]; PLEKHA7 (IntAct) [PMID 28877994]; PLEKHG3 (BioGRID) [PMID 36042349]; PLOD1 (BioGRID) [PMID 33957083]; PLOD2 (BioGRID) [PMID 33957083]; PLOD3 (BioGRID) [PMID 33957083].
HSPA5 interacts with PLS3 (BioGRID) [PMID 36042349]; PLXNC1 (BioGRID) [PMID 33961781]; PML (BioGRID) [PMID 34795231]; PNOC (BioGRID) [PMID 33961781]; PODN (IntAct/BioGRID) [PMID 28514442, 33961781]; PODXL (BioGRID) [PMID 30407695]; POGLUT2 (BioGRID) [PMID 33961781]; POGLUT3 (BioGRID) [PMID 33961781]; POLK (IntAct/BioGRID) [PMID 30021884]; POLR2E (HPRD) [PMID 16212417]; POLR3H (BioGRID) [PMID 17643375]; POLRMT (IntAct) [PMID 28892042]; PON2 (IntAct/BioGRID) [PMID 26186194, 28514442, 33961781]; POTEE (BioGRID) [PMID 36042349]; POU2F1 (BioGRID) [PMID 27465491]; PPARG (BioGRID) [PMID 30699358]; PPIA (BioGRID) [PMID 36042349]; PPIB (BioGRID) [PMID 22939629, 33957083]; PPIC (BioGRID) [PMID 33961781]; PPIE (BioGRID) [PMID 27684187]; PPP1CA (BioGRID) [PMID 36042349]; PPP1CC (BioGRID) [PMID 17683050]; PPP1R15A (IntAct) [PMID 29109149]; PPP1R18 (BioGRID) [PMID 36042349]; PPP2R1A (BioGRID) [PMID 35831314].
HSPA5 interacts with PPP2R2A (BioGRID) [PMID 35831314]; PPP2R2B (IntAct) [PMID 19156129]; PPP2R5B (BioGRID) [PMID 33961781, 36042349]; PPP2R5C (BioGRID) [PMID 33961781]; PPP4R4 (IntAct/BioGRID) [PMID 24189400]; PPP6C (BioGRID) [PMID 27684187]; PPP6R3 (BioGRID) [PMID 35831314]; PPT1 (BioGRID) [PMID 26217791]; PRAP1 (BioGRID) [PMID 33961781]; PRDM1 (BioGRID) [PMID 26823144]; PRDM14 (BioGRID) [PMID 29178343]; PRDM16 (BioGRID) [PMID 30462309]; PRDX1 (BioGRID) [PMID 36042349]; PRDX2 (BioGRID) [PMID 35831314]; PRDX3 (BioGRID) [PMID 31536960]; PRDX4 (BioGRID) [PMID 32457219, 33957083]; PRELP (BioGRID) [PMID 33961781]; PRKAA1 (IntAct) [PMID 16306228]; PRKAR1A (BioGRID) [PMID 36042349]; PRKAR2A (BioGRID) [PMID 35831314, 36042349]; PRKCSH (IntAct/BioGRID) [PMID 24189400, 33957083]; PRKCZ (BioGRID) [PMID 29491746]; PRKDC (IntAct/BioGRID) [PMID 26496610, 36042349]; PRKN (BioGRID) [PMID 24244333, 32929329, 35256949, 35509820]; PRMT1 (BioGRID) [PMID 34728620].
HSPA5 interacts with PRMT5 (BioGRID) [PMID 35831314, 36042349]; PRNP (BIND/BioGRID/HPRD) [PMID 10970892, 15146195]; PROZ (IntAct/BioGRID) [PMID 28514442, 33961781]; PRPF19 (BioGRID) [PMID 36042349]; PRPF31 (BioGRID) [PMID 36042349]; PRPF4 (BioGRID) [PMID 35831314]; PRPF8 (BioGRID) [PMID 28515276, 35831314]; PRPS1 (BioGRID) [PMID 36042349]; PRPSAP1 (BioGRID) [PMID 36042349]; PRPSAP2 (BioGRID) [PMID 36042349]; PRSS1 (BioGRID) [PMID 33961781]; PRSS2 (IntAct/BioGRID) [PMID 28514442]; PRSS21 (BioGRID) [PMID 33961781]; PRSS50 (IntAct/BioGRID) [PMID 26186194, 28514442, 33961781]; PRTN3 (IntAct/BioGRID) [PMID 17174955, 33961781]; PSEN1 (IntAct/BioGRID) [PMID 25959826]; PSMA2 (BioGRID) [PMID 19193609]; PSMA3 (BioGRID) [PMID 22079093, 30009671]; PSMC1 (BioGRID) [PMID 35831314, 36042349]; PSMC2 (BioGRID) [PMID 35831314]; PSMC5 (IntAct/BioGRID) [PMID 26496610, 35831314]; PSMC6 (BioGRID) [PMID 35831314]; PSMD1 (BioGRID) [PMID 22939629, 35831314]; PSMD11 (BioGRID) [PMID 35831314]; PSMD12 (BioGRID) [PMID 35831314, 36042349].
HSPA5 interacts with PSMD14 (BioGRID) [PMID 35530310]; PSMD3 (BioGRID) [PMID 35831314]; PSMD6 (BioGRID) [PMID 35831314]; PSME1 (BioGRID) [PMID 35831314]; PSME3 (IntAct/BioGRID/HPRD) [PMID 16169070]; PTBP1 (BioGRID) [PMID 26344197, 36042349]; PTCD1 (IntAct) [PMID 28892042]; PTCD3 (BioGRID) [PMID 35831314]; PTCH1 (BioGRID) [PMID 26186194, 33961781]; PTEN (IntAct/BioGRID) [PMID 18064632, 36042349]; PTK6 (IntAct/BioGRID) [PMID 31980649]; PTMA (BioGRID) [PMID 30719818]; PTPN11 (BioGRID) [PMID 19299420]; PTPN14 (BioGRID) [PMID 36042349]; PTPRF (BioGRID) [PMID 25458010]; PTPRM (BioGRID) [PMID 36042349]; PTPRN (IntAct/BioGRID) [PMID 27880917, 33961781]; PTPRN2 (IntAct/BioGRID) [PMID 27880917]; PTPRO (BioGRID) [PMID 28675297]; PWP1 (BioGRID) [PMID 20028516]; PXN (BIND/IntAct/BioGRID) [PMID 15163412, 31980649]; PYGB (BioGRID) [PMID 36042349]; QARS1 (BioGRID) [PMID 35831314]; R3HDML (BioGRID) [PMID 33961781]; RAB10 (BioGRID) [PMID 36042349].
HSPA5 interacts with RAB11A (BioGRID) [PMID 22939629, 36042349]; RAB14 (BioGRID) [PMID 22939629]; RAB1A (BioGRID) [PMID 35831314]; RAB1B (BioGRID) [PMID 36042349]; RAB5B (BioGRID) [PMID 36042349]; RAB7A (BioGRID) [PMID 22939629, 31536960]; RAC3 (BioGRID) [PMID 28534368]; RAD50 (IntAct/BioGRID) [PMID 30021884]; RAF1 (IntAct/BioGRID) [PMID 18064632]; RAI14 (BioGRID) [PMID 36042349]; RALBP1 (IntAct/BioGRID) [PMID 31980649]; RAN (BioGRID) [PMID 35831314]; RANBP1 (BioGRID) [PMID 35831314]; RANBP9 (BioGRID) [PMID 34383978]; RAP1A (BioGRID) [PMID 36042349]; RAP1GDS1 (BioGRID) [PMID 22863883]; RAPGEF6 (IntAct) [PMID 26496610]; RARA (BioGRID) [PMID 23402259, 35831314, 36042349]; RARS1 (BioGRID) [PMID 35831314]; RBBP4 (BioGRID) [PMID 35831314]; RBBP7 (BioGRID) [PMID 35831314]; RBBP8 (BioGRID) [PMID 31636387]; RBM10 (BioGRID) [PMID 36042349]; RBM14 (BioGRID) [PMID 35271311]; RBM39 (BioGRID) [PMID 28302793].
HSPA5 interacts with RBX1 (BioGRID) [PMID 30349055]; RC3H1 (BioGRID) [PMID 26170170, 30209976]; RC3H2 (BioGRID) [PMID 30209976]; RCN1 (IntAct/BioGRID) [PMID 24189400, 33957083]; RCN2 (IntAct/BioGRID) [PMID 24189400, 33957083]; RECQL4 (BioGRID) [PMID 29229926]; REL (IntAct) [PMID 14743216]; RELA (IntAct/BioGRID) [PMID 14743216, 25331947, 35271311]; RELB (IntAct) [PMID 14743216]; RELN (BioGRID) [PMID 33961781]; REST (BioGRID) [PMID 27976729]; RET (IntAct/BioGRID) [PMID 35384245]; RETN (IntAct/BioGRID) [PMID 28514442, 33961781]; RETNLB (BioGRID) [PMID 33961781]; REXO2 (BioGRID) [PMID 26344197]; RIN3 (IntAct/BioGRID) [PMID 32552912]; RING1 (DIP/BioGRID) [PMID 20543829, 35831314]; RIOK1 (BioGRID) [PMID 21081503]; RIPK1 (IntAct) [PMID 14743216]; RIPK3 (IntAct) [PMID 14743216]; RIPK4 (IntAct) [PMID 35914814]; RMDN3 (BioGRID) [PMID 22939629]; RNF113A (BioGRID) [PMID 35819319]; RNF114 (BioGRID) [PMID 35902580]; RNF123 (BioGRID) [PMID 29676528].